GO term: histone H3K9me/H3K9me2 demethylase activity
Species: Homo sapiens
Database: Gene Ontology annotations
Description: Catalysis of the removal of a methyl group from a di or a monomethyl-lysine residue at position 9 of the histone H3 protein. This is a dioxygenase reaction that is dependent on Fe(II) and 2-oxoglutarate.
Identifier: GO:0140683
Synonyms: histone H3-di/monomethyl-lysine-9 demethylase activity
Parent terms: is a 2-oxoglutarate-dependent dioxygenase activity; is a histone H3K9 demethylase activity
Aspect: molecular function
Evidence codes: EXP inferred from experiment; IDA direct assay; IEA electronic annotation

Genes annotated directly (6):
- HR (HR lysine demethylase and nuclear receptor corepressor): enables, IEA
- KDM1A (lysine demethylase 1A): enables, EXP PMID:16079795; EXP PMID:25684206; IEA
- KDM3A (lysine demethylase 3A): enables, IDA PMID:16603237; IEA
- KDM3B (lysine demethylase 3B): enables, IEA
- KDM7A (lysine demethylase 7A): enables, IDA PMID:20023638; EXP PMID:20622853; IEA
- PHF8 (PHD finger protein 8): enables, IDA PMID:20023638; EXP PMID:20208542; IEA
